Transcription factor: ZNF335 (zinc finger protein 335)
Species: Homo sapiens
Database: ChEA3 tissue library, hematopoietic
Content: genes co-expressed with the factor in samples of this tissue

Co-expressed genes (300):
RP11-53M11.5, ZNF300P1, LRRC46, PSAT1P4, RP11-183E9.2, GATM, ANKRD26P1, LINC03043, EFCAB14, RPL5P14, SSX8P, RPL27AP, PEX5L, MTND2P38, GRAMD4P5, OR9P1P, AP000457.2, NUAK2, RP11-44I10.5, RP11-758H6.1, AC074338.4, LRRTM3, RP11-861L17.2, BRD9P1, CNN2P2,
MTND4P24, NIPA2P4, GRM2, MTCYBP6, CTD-2537L20.1, RP1-169I5.4, RP11-613M5.1, RP11-192C21.3, ZNF705CP, AC018696.1, C11orf91, SSC4D, TMEM82, RP5-961K14.1, RP11-737G21.1, PPP1R26P5, RP5-903E17.2, LHFPL4, PRAMEF26, RBMS1P1, AC004022.7, GRPEL2P1, AC013410.2, GNRHR, CTD-2197M16.1,
ZDHHC4P1, RP11-154D3.1, ADIG, RP11-193F5.4, CYP11B2, MTCYBP16, RP11-429P3.2, DAZ3, OR10G8, EFNA5, EIF4BP6, RP11-51L5.3, SHMT1P1, KRTAP21-3, DGCR6, GRM3, ZNF208, ATP2A1, RPL6P27, RP3-522P13.2, SQSTM1P1, PRAMEF27, RP4-761I2.5, MTCO3P22, ABCD1P5,
AC034198.7, GSTA12P, CABP1, EPB41L4B, RP11-298C3.2, COX4I1P2, RP11-320N7.1, DAZ1, EEF1DP1, AP003385.2, GSTA1, RP11-331H2.4, DEFB121, AK4P5, CBY3, OR52M1, RPL7P12, DENND2B, PRAMEF9, IMP3P1, PPP1R9A, KRTAP19-2, LRP4, RP11-703I16.3, SLC22A24,
RP11-15E1.6, DAZ2, AVP, CLMB, RP11-751L19.1, AC004985.12, MTND2P5, MEGF11, LYSMD4, PLAAT3, TLE4, RP11-154D6.2, AGGF1P1, AC009065.1, SIRAL1, OR10A7, AIG1, DCP1B, NMS, CLIC1P1, KRT18P14, CYCSP11, AC231657.1, SURF6P1, GU182351.6,
RP11-176H8.1, ZNF684, BORCS8-MEF2B, FTLP13, CCDC183, RALGAPA1P1, SETD4, RP11-1109M24.15, TNFRSF11A, ENPP7P3, RP3-357I16.1, IL19, GOLGA8T, NAV2, RP11-416K24.1, GHSR, EIF1P2, TTLL11, RPSAP37, PLA2G4A, PPP1R37, H2BW1, CFL1P4, EPYC, POLE,
RP5-827C21.1, ZNF676, CD226, SMARCD2, GU182353.1, RP1-102G20.4, RP11-74C1.2, PRAMEF25, RP11-108K3.5, GOLGA7B, GET4, AC213203.1, MTND5P11, BCAP31P2, ARAP3, GMEB2, AC073072.6, ERBB3, DEFA6, HSD11B1, SNCAIP, KCNJ10, A4GNT, OR7C1, ANTKMT,
AC008759.1, KBTBD4, TRPC2, RP11-760D2.13, AC171558.3, EEF1GP1, PIK3R6, KALRN, MTCYBP18, OR6C72P, GUCY2C, OR1A2, MTND3P25, TYR, MTND4LP19, PLAG1, HNRNPA3P2, RP11-362F19.2, AL162151.3, EIF4BP1, BHLHE41, MTND4P35, RPL9P31, TMEM236, RAB11AP1,
SIGLEC17P, RP4-740C4.5, RPL24P8, PLA2G2E, RAP1BP3, ZNF547, RP11-317G22.2, RP11-149P14.1, RP11-352E6.2, RP11-389O22.4, SAR1A, RP1-169K13.3, MTATP6P2, MTCYBP8, MTCO2P12, CELSR1, SERF1B, UBE2V1P11, RPL5P15, AC016753.1, ZNF630, RP5-966M1.7, MTHFD1P1, SENP8, DPEP2,
PTPN20, ADH1A, DPH1, TNFRSF11B, OR52L1, ZNF548, RP11-325E5.4, RP11-846F4.6, PTGDR, KIF17, KBTBD12, SLC9A6, HR, HEATR5A, CABIN1, TSPY20P, RP3-520B18.1, CCDC9B, RP11-471N19.1, SLC6A14, FTH1P26, HS6ST3, SIRT7, PCDHGB3, UBXN7,
CTD-3187F8.6, MTCYBP4, RP11-244K5.6, GAK, PDE12, RP11-50D9.4, RFX8, KIAA0319, TMEM143, GBF1, MBTPS1, NRBF2P1, RP11-415H23.4, CH17-258A22.4, BICC1, TNFSF11, FAM185BP, AL049829.1, RP11-57C19.2, ARHGEF11, RP11-461G12.2, KRTAP6-2, HYI, ZNF71, BBS1,
SSX6P, GLRXP3, RIMS3, ALG1L2, ATXN1, CC2D1A, RILPL1, NOP53, RPS12P18, KCNQ2, PHB1P19, KDM2A, C15orf40, FGD3, OR4A1P, RP5-905H7.10, RP11-848G14.2, RAB40B, FAHD2B, RP11-639F1.3, PRKACB, AC026248.1, ZNF316, CFAP210, RHOT1P2
